# PMC3102668-pone.0019774.s021.xls-LR5 Vs LR4-down Regulation-Pig Gene Symbol

Organism: Homo sapiens
Source: Enrichr library Rummagene signatures
Set type: gene sets mined from supplementary tables of open-access papers
Resource: https://rummagene.com/

Labelled down (11):
HSP90AB1, RPL14, HSP90AB3P, MEF2C, QDPR, RXRG, CDH1, MMP2, DCN, DDOST, LDHB

Study: PMC3102668
